# proteasome core complex

Organism: Aspergillus nidulans FGSC A4
Source: Gene Ontology annotations
Aspect: cellular component
Evidence codes: IEA electronic annotation

A multisubunit barrel shaped endoprotease complex, which is the core of the proteasome complex.

Genes annotated directly: part of, IEA (15):
pre6 ANIA_03493 pre2 pre1 pre4 pup2 pre8 pup3 pre5 pup1 prs2 pre9 pre3 ANIA_05793 prs3

Identifier: GO:0005839
Synonyms: macropain
Parent terms: is a intracellular protein-containing complex; is a catalytic complex; part of proteasome complex
Child terms with annotated genes: proteasome core complex, alpha-subunit complex (7); proteasome core complex, beta-subunit complex (8)
